GO term: coronary vasculature development
Species: Sus scrofa
Database: Gene Ontology annotations
Description: The process whose specific outcome is the progression of the blood vessels of the heart over time, from its formation to the mature structure.
Identifier: GO:0060976
Synonyms: cardiac blood vessel development; cardiac vasculature development; coronary blood vessel development; heart blood vessel development; heart vasculature development
Parent terms: is a blood vessel development; part of heart development
Child terms with annotated genes: cardiac vascular smooth muscle cell differentiation (3); coronary vasculature morphogenesis (6)
Aspect: biological process
Evidence codes: IBA biological aspect of ancestor; IEA electronic annotation

Genes annotated directly (4):
- I3LUB6: involved in, IBA
- CFC1 (cryptic, EGF-CFC family member 1): involved in, IBA
- APLNR (apelin receptor): involved in, IEA
- APLN (apelin): involved in, IEA

Further genes annotated to more specific terms (8):
- NRP1 (neuropilin 1)
- TGFBR1 (transforming growth factor beta receptor 1)
- GATA6 (GATA binding protein 6)
- LRP2 (LDL receptor related protein 2)
- NOTCH1 (notch receptor 1)
- MESP1 (mesoderm posterior bHLH transcription factor 1)
- SPRED1 (sprouty related EVH1 domain containing 1)
- PDGFRB (platelet derived growth factor receptor beta)
